# PBK (PDZ binding kinase)

Organism: Homo sapiens
Source: KEA3, prePPI library
Content: binding partners predicted by PrePPI

Interacting proteins (344):
AKT1, ANLN, ANP32B, ARAF, ARRDC1, ASPM, ATM, AUNIP, AURKA, AURKB, BARD1, BCCIP, BIRC5, BLM, BORA, BRAF, BRCA1, BRCA2, BRSK2, BTK, BUB1, BUB1B, BUB3, CALR, CBX3,
CCNA1, CCNA2, CCNB1, CCNB2, CCND1, CCND2, CCNE1, CCNE2, CCNF, CCNG1, CCNK, CDC16, CDC20, CDC23, CDC25A, CDC25B, CDC25C, CDC27, CDC6, CDC7, CDCA2, CDCA3, CDCA5, CDCA8, CDK1,
CDK11A, CDK11B, CDK2, CDK4, CDK5, CDK6, CDK7, CDK8, CDK9, CDKL2, CDKN2C, CDT1, CENPE, CENPF, CEP126, CEP55, CETN2, CHAF1A, CHD4, CHEK1, CHEK2, CHUK, CILK1, CIT, CKAP5,
CKS1B, CKS2, CSNK1A1, CSNK1E, CSNK2A1, CSNK2A2, CTNNB1, CUL1, CUL4A, DBF4, DCLK1, DCLK2, DLG1, DLGAP5, DNAJA1, DOK4, DSN1, E2F1, EGFR, ELAVL1, EP300, EPHB2, ERCC6L, ESPL1, EXO1,
EZH2, FANCA, FANCD2, FBXO5, FOXM1, GPRASP1, GPS2, GSK3B, H2AX, HAUS1, HAUS6, HAUS8, HDAC1, HDAC2, HDAC3, HELLS, HNRNPA2B1, HSP90AA1, HSPA4, IKBKE, ILF3, ILK, INCENP, INTS13, IRAK1,
ITK, KIF11, KIF15, KIF18A, KIF20B, KIF22, KIF23, KIF2A, KIF2C, KIFC1, KNL1, KNTC1, KPNA2, LATS2, LGALS9, LGALS9B, LMNB1, LNX1, LRRC47, LRRCC1, LYN, MAD2L1, MAD2L2, MAP2K1, MAP2K6,
MAP3K2, MAP3K4, MAP3K7, MAP4K4, MAP4K5, MAPK1, MAPK3, MAPK6, MAPKAPK3, MAPKAPK5, MAPRE1, MARK2, MARK3, MASTL, MBP, MCM2, MCM3, MCM7, MELK, MIS18A, MIS18BP1, MKI67, MLH1, MND1, MPHOSPH6,
MPHOSPH9, MRE11, MSH6, MSL1, MTBP, MYC, NASP, NBN, NCAPD2, NCAPD3, NCAPG, NCAPG2, NCAPH, NDC80, NDUFA9, NEK2, NEK3, NEK4, NEK6, NEK8, NEK9, NPM1, NSD2, NUF2, NUP37,
NUP43, NUSAP1, NXF1, OIP5, OXSR1, PAICS, PAK1, PAK2, PAK4, PARP1, PASK, PBK, PCNA, PFAS, PHKG2, PIN1, PINX1, PKIA, PKMYT1, PKN3, PLK1, PLK4, PLS3, PMF1, POLA1,
POLQ, PPP2R2A, PPP5C, PRC1, PRKAA1, PRKCA, PRKCI, PRKCQ, PRKD1, PRKD3, PRKDC, PRKG1, PRKG2, PRMT5, PRP4K, PSKH2, PSMC3IP, PSMD2, PSRC1, PTK2, PTTG1, RACGAP1, RAD21, RAD23B, RAD51,
RAD51C, RAD54B, RAD54L, RAF1, RAN, RB1, RBL1, RCC1, RCC2, RIPK3, RNF4, RPA1, RPL27A, RPS6KB1, RUVBL1, SACK1D, SASS6, SCYL2, SGO1, SGO2, SKA1, SKA2, SKA3, SKP2, SMAD4,
SMC1A, SMC2, SMC3, SMC4, SPAG5, SPC24, SPC25, SPDL1, SRC, SRPK1, SRSF1, SRSF3, STAG1, STAT1, STK26, STK3, STK38L, STK4, STMN1, STRN3, SUMO1, SUMO2, SUV39H2, TACC3, TARS1,
TEC, TERF1, TERT, TFDP1, TGFBR1, TIMELESS, TIPIN, TMPO, TOP2A, TP53, TPR, TPX2, TRIB3, TRIM28, TRIM37, TSSK6, TTK, TUBB, TUBB2B, TUBB4B, TUBG1, UBE2C, UBE2I, UBE2S, UBR2,
ULK3, ULK4, UQCC2, USP39, USP5, VOPP1, VRK1, VRK2, WEE1, WEE2, WNK2, XRCC2, YWHAH, YWHAQ, ZBTB26, ZFP64, ZW10, ZWILCH, ZWINT
